# hsa00030 Pentose phosphate pathway

Organism: Homo sapiens
Source: miEAA, miRWalk Pathways mature

microRNAs (59):
hsa-let-7b-5p, hsa-let-7e-5p, hsa-miR-1-3p, hsa-miR-106b-3p, hsa-miR-1180-3p, hsa-miR-122-5p, hsa-miR-1226-3p, hsa-miR-1229-3p, hsa-miR-124-3p, hsa-miR-1260b, hsa-miR-1296-5p, hsa-miR-1301-3p, hsa-miR-142-3p, hsa-miR-148b-3p, hsa-miR-149-5p, hsa-miR-15b-5p, hsa-miR-17-5p, hsa-miR-181a-5p, hsa-miR-191-5p, hsa-miR-192-5p, hsa-miR-193b-3p, hsa-miR-196b-5p, hsa-miR-20a-3p, hsa-miR-215-5p, hsa-miR-222-3p,
hsa-miR-23b-3p, hsa-miR-26a-5p, hsa-miR-26b-5p, hsa-miR-296-3p, hsa-miR-30a-5p, hsa-miR-30c-5p, hsa-miR-30e-5p, hsa-miR-320a-3p, hsa-miR-324-3p, hsa-miR-324-5p, hsa-miR-330-5p, hsa-miR-331-3p, hsa-miR-335-5p, hsa-miR-339-5p, hsa-miR-346, hsa-miR-34a-5p, hsa-miR-373-3p, hsa-miR-375-3p, hsa-miR-376a-5p, hsa-miR-378a-3p, hsa-miR-378a-5p, hsa-miR-423-3p, hsa-miR-455-3p, hsa-miR-484, hsa-miR-520a-3p,
hsa-miR-520b-3p, hsa-miR-520e-3p, hsa-miR-615-3p, hsa-miR-671-5p, hsa-miR-760, hsa-miR-92a-3p, hsa-miR-92b-3p, hsa-miR-92b-5p, hsa-miR-935
